# GOBP_FAT_SOLUBLE_VITAMIN_CATABOLIC_PROCESS

Organism: Mus musculus
Source: MSigDB 2026.2.Mm, GO biological process

fat-soluble vitamin catabolic process

Members (11):
Cbr1 Cbr1b Cbr3 Cyp24a1 Cyp26a1 Cyp26b1 Cyp26c1 Cyp27b1 Cyp2w1 Cyp4f15 Fgf23

Exact source: GO:0042363
